Relations of Homo sapiens RXRG in curated interaction databases, through Pathway Commons

RXRG interacts with AJUBA (BioGRID) [PMID 20133701]; CAMK2B (BIND/BioGRID/HPRD) [PMID 15604093]; CCL24 (IntAct) [PMID 33179750]; CCL3L1 (IntAct) [PMID 33179750]; CCL3L3 (IntAct) [PMID 33179750]; CEBPZ (IntAct/BioGRID) [PMID 20211142]; CHGB (IntAct/HPRD) [PMID 16169070]; CKMT1A (IntAct/BioGRID) [PMID 32296183]; CKMT1B (IntAct/BioGRID) [PMID 32296183]; CREBBP (HPRD) [PMID 8616895]; CRYAA (IntAct) [PMID 32814053]; CUL1 (IntAct/BioGRID) [PMID 21145461]; CXCL2 (IntAct) [PMID 33179750]; CXCL3 (IntAct) [PMID 33179750]; DCK (IntAct/BioGRID) [PMID 21900206]; DMWD (IntAct) [PMID 32814053]; DYNC1H1 (IntAct) [PMID 32814053]; GIPC1 (IntAct) [PMID 32814053]; GYG2 (BioGRID) [PMID 33961781]; HOXD4 (IntAct/BioGRID) [PMID 20211142]; HTT (IntAct) [PMID 32814053]; IFNA16 (IntAct) [PMID 33179750]; IFNA17 (IntAct) [PMID 33179750]; IFNA5 (IntAct) [PMID 33179750]; IFNA8 (IntAct) [PMID 33179750].
RXRG interacts with IFNL1 (IntAct) [PMID 33179750]; IL17A (IntAct) [PMID 33179750]; IL17F (IntAct) [PMID 33179750]; IL20 (IntAct) [PMID 33179750]; IL25 (IntAct) [PMID 33179750]; IL31 (IntAct) [PMID 33179750]; IL32 (BIND) [PMID 15604093]; IL33 (IntAct) [PMID 33179750]; ITGB3BP (BioGRID) [PMID 11713274]; LRSAM1 (IntAct/HPRD) [PMID 16169070]; MAP4 (BIND/BioGRID/HPRD) [PMID 15604093]; MPPED2 (IntAct/BioGRID) [PMID 25416956, 32296183]; MYC (BIND) [PMID 12808131]; NCOA6 (HPRD) [PMID 11158331]; NCOR2 (BIND/BioGRID/HPRD) [PMID 15604093]; NPM1 (BioGRID) [PMID 15604093, 16189514, 21516116, 21988832, 25416956, 25910212 and 2 more]; NR0B2 (BioGRID) [PMID 8650544]; NR1H2 (BIND/IntAct/BioGRID/HPRD) [PMID 15604093, 20211142, 21900206, 25416956, 25910212, 28514442 and 3 more]; NR1H3 (BIND/IntAct/BioGRID/HPRD) [PMID 15604093, 21516116, 25416956, 25910212, 31515488, 32296183]; NR1H4 (BIND/IntAct/BioGRID/HPRD) [PMID 15604093, 32296183]; NR1I2 (BIND/BioGRID/HPRD) [PMID 15604093]; NR2F6 (IntAct/BioGRID) [PMID 28514442, 33961781]; NR4A1 (BioGRID/HPRD) [PMID 12082103]; NRIP1 (IntAct) [PMID 35914814]; PICK1 (IntAct/BioGRID) [PMID 32296183].
RXRG interacts with PML (BioGRID) [PMID 15604093, 16189514, 21516116, 21988832, 25416956, 25910212 and 2 more]; PNO1 (IntAct/HPRD) [PMID 16169070]; PPARA (IntAct/BioGRID/HPRD) [PMID 16169070, 22205725]; PPARD (BIND/BioGRID/HPRD) [PMID 15604093, 22205725]; PPARG (IntAct/BioGRID/HPRD) [PMID 12615696, 20211142, 22205725]; RARA (BIND/IntAct/BioGRID/HPRD) [PMID 15604093, 16189514, 20211142, 21516116, 21988832, 25303530 and 5 more]; RARB (BIND/IntAct/BioGRID/HPRD) [PMID 15604093, 20211142, 25416956, 31515488, 32296183]; RARG (BIND/IntAct/BioGRID/HPRD) [PMID 1310259, 15604093, 32296183]; RPAP2 (BioGRID) [PMID 17643375]; RXRA (IntAct/BioGRID) [PMID 28514442, 33961781]; SNX8 (BioGRID) [PMID 33961781]; SPRED1 (IntAct) [PMID 32814053]; SRF (BioGRID/HPRD) [PMID 11641790]; TAF1 (BIND) [PMID 12808131]; TBXT (BIND) [PMID 15604093]; THRA (HPRD) [PMID 8127707]; THRB (BIND/BioGRID/HPRD) [PMID 9794455, 15604093]; TRIL (BIND) [PMID 15604093]; TRIM67 (BioGRID) [PMID 36215168]; TSC1 (IntAct) [PMID 32814053]; VDR (BIND/IntAct/BioGRID/HPRD) [PMID 15604093, 15919723, 20211142, 32296183]; XCL1 (IntAct) [PMID 33179750]; XCL2 (IntAct) [PMID 33179750]; ZNF148 (IntAct) [PMID 20195357].